HAVCR2 (Homo sapiens): relations recorded in curated interaction databases

HAVCR2 interacts with ACSL3 (BioGRID) [PMID 33961781]; ACVR2A (IntAct/BioGRID) [PMID 28514442, 33961781]; AGBL5 (IntAct/BioGRID) [PMID 28514442, 33961781]; AGPAT1 (IntAct/BioGRID) [PMID 28514442, 33961781]; APP (BioGRID) [PMID 21832049]; ATP13A2 (IntAct/BioGRID) [PMID 28514442, 33961781]; BAG6 (BioGRID) [PMID 22863785]; BBS1 (BioGRID) [PMID 33961781]; BMPR1A (IntAct/BioGRID) [PMID 28514442, 33961781]; CCDC8 (BioGRID) [PMID 33961781]; CDC42BPA (BioGRID) [PMID 33961781]; CEACAM1 (IntAct/DIP) [PMID 25363763]; CERK (IntAct/BioGRID) [PMID 28514442, 33961781]; CISD3 (IntAct/BioGRID) [PMID 28514442, 33961781]; CLDND1 (IntAct/BioGRID) [PMID 28514442, 33961781]; CNKSR3 (IntAct/BioGRID) [PMID 28514442]; CNTNAP1 (IntAct/BioGRID) [PMID 28514442, 33961781]; DDX11L8 (IntAct/BioGRID) [PMID 28514442]; DENND6A (IntAct/BioGRID) [PMID 28514442, 33961781]; DGKQ (IntAct/BioGRID) [PMID 28514442, 33961781]; DIP2A (IntAct/BioGRID) [PMID 28514442, 33961781]; DIP2B (IntAct/BioGRID) [PMID 28514442, 33961781]; ERBB2 (IntAct/BioGRID) [PMID 28514442]; ERG28 (BioGRID) [PMID 33961781]; EXPH5 (IntAct/BioGRID) [PMID 28514442, 33961781].
HAVCR2 interacts with FYN (IntAct) [PMID 26492563]; GOLGA7 (IntAct/BioGRID) [PMID 28514442, 33961781]; GSKIP (BioGRID) [PMID 33961781]; IL1RAP (IntAct/BioGRID) [PMID 28514442, 33961781]; IQSEC1 (BioGRID) [PMID 33961781]; JAK1 (IntAct/BioGRID) [PMID 28514442, 33961781]; KDM1B (IntAct/BioGRID) [PMID 28514442, 33961781]; LCK (IntAct/BioGRID) [PMID 22863785, 26492563]; LCP2 (IntAct) [PMID 26492563]; LGR4 (IntAct/BioGRID) [PMID 28514442]; LPCAT4 (IntAct/BioGRID) [PMID 28514442, 33961781]; MAP3K21 (IntAct/BioGRID) [PMID 28514442, 33961781]; MELK (IntAct/BioGRID) [PMID 28514442, 33961781]; MGST3 (BioGRID) [PMID 33961781]; MTMR1 (IntAct/BioGRID) [PMID 28514442, 33961781]; MYADM (IntAct/BioGRID) [PMID 28514442, 33961781]; MYO1D (IntAct/BioGRID) [PMID 28514442, 33961781]; NISCH (IntAct/BioGRID) [PMID 28514442, 33961781]; NOCT (IntAct/BioGRID) [PMID 28514442]; ORAI1 (BioGRID) [PMID 33961781]; PHLPP1 (IntAct/BioGRID) [PMID 28514442, 33961781]; PI4K2B (IntAct/BioGRID) [PMID 28514442, 33961781]; PIGA (IntAct/BioGRID) [PMID 28514442]; PIGM (IntAct/BioGRID) [PMID 28514442]; PIK3C2A (IntAct/BioGRID) [PMID 28514442, 33961781].
HAVCR2 interacts with PIK3CA (IntAct/BioGRID) [PMID 28514442, 33961781]; PIK3CB (IntAct/BioGRID) [PMID 28514442, 33961781]; PIK3R1 (IntAct/BioGRID) [PMID 26492563, 28514442, 33961781]; PIK3R2 (IntAct/BioGRID) [PMID 28514442, 33961781]; PIK3R3 (IntAct/BioGRID) [PMID 28514442, 33961781]; PKN2 (IntAct/BioGRID) [PMID 28514442, 33961781]; PKN3 (IntAct/BioGRID) [PMID 28514442, 33961781]; PKP2 (IntAct/BioGRID) [PMID 28514442, 33961781]; PKP4 (IntAct/BioGRID) [PMID 28514442, 33961781]; PLCG1 (IntAct) [PMID 26492563]; PLD2 (IntAct/BioGRID) [PMID 28514442, 33961781]; PLEKHH3 (IntAct/BioGRID) [PMID 28514442, 33961781]; PNPLA6 (IntAct/BioGRID) [PMID 28514442, 33961781]; PTEN (IntAct) [PMID 26492563]; RHOBTB3 (IntAct/BioGRID) [PMID 28514442, 33961781]; RIGI (BioGRID) [PMID 32513696]; RIPK4 (IntAct/BioGRID) [PMID 28514442, 33961781]; SBF1 (IntAct/BioGRID) [PMID 28514442, 33961781]; SEC22A (IntAct/BioGRID) [PMID 32296183]; SH2B3 (IntAct) [PMID 26492563]; SH2D2A (IntAct) [PMID 26492563]; SH3BP2 (IntAct) [PMID 26492563]; SLC20A2 (IntAct/BioGRID) [PMID 28514442, 33961781]; SLC22A18 (IntAct/BioGRID) [PMID 28514442, 33961781]; SNX17 (IntAct/BioGRID) [PMID 28514442].
HAVCR2 interacts with SYK (IntAct) [PMID 26492563]; TCAF2 (IntAct/BioGRID) [PMID 28514442, 33961781]; TIGD5 (IntAct/BioGRID) [PMID 28514442, 33961781]; TMEM86A (IntAct/BioGRID) [PMID 32296183]; TSPAN7 (IntAct/BioGRID) [PMID 28514442, 33961781]; TTF2 (IntAct/BioGRID) [PMID 28514442, 33961781]; TUBB8 (BioGRID) [PMID 33961781]; TYK2 (IntAct/BioGRID) [PMID 28514442, 33961781]; UTP18 (IntAct/BioGRID) [PMID 28514442]; UTP4 (IntAct/BioGRID) [PMID 28514442, 33961781]; VAV1 (IntAct) [PMID 26492563]; WDR36 (IntAct/BioGRID) [PMID 28514442]; WDR44 (IntAct/BioGRID) [PMID 28514442, 33961781]; ZAP70 (IntAct) [PMID 26492563]; ZDHHC5 (IntAct/BioGRID) [PMID 28514442, 33961781]; ZMYM6 (IntAct/BioGRID) [PMID 28514442, 33961781].